# A-315456

Organism: Homo sapiens
Source: DSigDB
Evidence: PubChem bioassay activity

Targets (7):
- AHR (aryl hydrocarbon receptor)
- CYP2C19 (cytochrome P450 family 2 subfamily C member 19): Potency 0.0079 uM
- CYP2C9 (cytochrome P450 family 2 subfamily C member 9): Potency 0.631 uM
- TDP1 (tyrosyl-DNA phosphodiesterase 1): Potency 20.5962 uM
- CYP1A2 (cytochrome P450 family 1 subfamily A member 2)
- CYP3A4 (cytochrome P450 family 3 subfamily A member 4): Potency 0.3162 uM
- CYP2D6 (cytochrome P450 family 2 subfamily D member 6 (gene/pseudogene)): Potency 7.9433 uM
